Organism: Bos taurus
Source: Gene Ontology annotations
Aspect: cellular component
Evidence codes: IEA electronic annotation

Genes annotated directly (2):
- COQ2 (coenzyme Q2, polyprenyltransferase): is active in, IEA
- COQ8A (coenzyme Q8A): is active in, IEA

Genes annotated directly: located in, IEA (5):
COQ4, COQ6, COQ3, COQ5, COQ7

GO term: extrinsic component of mitochondrial inner membrane
The component of mitochondrial inner membrane consisting of gene products and protein complexes that are loosely bound to one of its surfaces, but not integrated into the hydrophobic region.
Identifier: GO:0031314
Parent terms: is a extrinsic component of organelle membrane; part of mitochondrial inner membrane
